Transcription factor: HAND2 (heart and neural crest derivatives expressed 2)
Species: Homo sapiens
Database: ChEA3 tissue library, lung
Content: genes co-expressed with the factor in samples of this tissue

Co-expressed genes (300):
CCL27, NIPA2P1, AC055876.1, BCRP1, DEFB109B, GPR79P, RP11-84A14.6, XX-FW81066F1.2, CLDN34, HCG22, CYP4A26P, RP11-690I21.3, RP11-508N22.9, FXYD6-FXYD2, RP11-741G21.1, OR6U2P, RP13-210D15.4, AC131097.4, RP11-481L19.3, RP11-402G3.5, RP11-613H2.1, RP11-672F9.1, CTC-312O10.2, GRIFIN, OR5BK1P,
RP11-481L19.2, RP11-131M6.1, MED28P8, CSPG4P5, TRIM26BP, RP11-346J10.2, CTD-2285G11.1, LGALS9DP, AC007272.3, MRPL35P3, KRT18P60, FAM25BP, RP13-228J13.10, GPAA1P1, RP11-848G14.2, AC073464.7, OR10AB1P, RP11-403I13.4, OR52H2P, OR5BA1P, RP11-182J1.14, RP11-727A23.8, ACSM5P1, OR8T1P, OR5E1P,
BMS1P21, IFITM4P, TDH, RP11-586K12.13, AC010642.2, AC243587.1, HMGN2P5, OR2A42, PTP4A1P6, RP11-403I13.9, RP11-100G15.12, C14orf180, REG3G, PFN1P4, NUP210P3, CTC-250P20.2, ENPP7P5, RP1-172H20.4, AC009120.3, SPINK7, BMS1P7, AC005779.2, RP11-15B24.3, FAM74A3, AC004381.8,
RP3-511B24.5, RP5-937E21.8, OR5BT1P, OR6E1P, ENPP7P7, RP11-266K4.1, FAM25A, OR7E101P, FAM238A, CCDC196, RP11-303G3.6, RP13-210D15.9, OR52V1P, RP11-477J21.2, GS1-124K5.8, SMIM10L2B, AL450992.6, GOLGA8M, RP11-1281K21.2, YTHDF3, BP-2171C21.2, RPL23AP34, COX7BP2, RP11-113C12.4, RP11-644F5.15,
OOSP1, PDZK1P1, RP11-343C2.9, OR2A1, RP11-506K19.1, AC073135.8, CICP6, BMS1P3, TSSK2, PGBD4P3, AGAP13P, AC007283.4, RP11-166N6.3, SIGLEC22P, PLGLA, MYH7, CDRT15, RHOXF1P1, PCBP2P1, ETDB, UGT2B10, RP11-23J9.7, RP11-192N10.2, AQP2, RP11-382B18.5,
AC090774.2, RP11-551L14.8, AC018804.6, FAM151A, RP11-752G15.4, RSU1P3, RP11-403P17.5, ENPP7P4, RP11-231C14.6, RNF186, KRT8P47, RP11-368M16.7, PLGLB2, AC213203.1, RP13-644M16.4, RP11-141C7.2, SPATA20P1, ADAM21, RP11-605P22.1, AC093063.2, RP5-1173I20.1, CYP2G1P, LINC02881, RP11-645C24.4, ANKRD62P1,
RP11-343C2.7, RP11-157L3.6, LY6L, PFN1P6, RP11-274B21.13, TSSK1B, ULK4P2, OR56B4, RP11-402G3.3, AC027682.1, TUBA3E, AC023908.1, PPP1R2P4, RP11-369J21.13, RP11-106M3.2, AC018735.1, RP11-123K3.4, KRTAP5-2, RP11-505K9.4, PFN1P3, HMGN2P28, RP11-1280N14.3, ZNF705A, DPPA2P4, RP11-322N21.2,
RP11-23J9.6, ZNF512, DPYS, RP4-665N4.4, RP11-686G8.1, PDE4DIPP4, RP11-576N17.3, VENTXP6, DEFB109A, RP11-986G18.3, PFN1P8, MRPS6P2, CTD-2649C14.1, RP11-795F19.5, IGHE, WASHC2FP, RP11-346M5.1, ACKR5, RP11-250H24.2, CSPG4P13, MBL3P, RP11-702H23.2, CR848007.2, CTD-2313N18.7, AC114737.3,
SNX18P26, RNF2P1, RP11-404P21.9, RP11-1305N21.3, ALX3, CYP4F25P, VPS11, GKN3P, RPS21P4, RP11-340E6.1, AL365273.1, C5orf67, LAP3, AP005242.1, RPL23AP51, RP11-184J23.2, CLCP1, CLEC19A, DEFB109D, RP11-440I14.4, AC005041.11, ULK4P3, UBE2Q2P11, AC007389.1, HMGN2P38,
RP11-392E22.5, HCG27, FOXS1, RP11-74M13.5, PCBP2, RP4-614O4.11, RP11-50E11.2, CDRT15P1, IRF5P1, RP13-33H18.1, BTNL10P, SMURF2P1, RBBP4P2, RP11-342A23.1, BMS1P4, ULK4P1, ESRRAP2, INS-IGF2, TUBA3D, SAPCD1, ENDOU, RP11-213G2.1, CTD-2547E10.6, HSD3BP5, REP15,
PPIEL, CTC-527H23.1, PGAM2, ANKRD18CP, HMGN2P35, DPPA2P3, ANKRD20A17P, RP11-322E11.6, CSNK2A3, AC007875.2, RNASE2, IMPA1P1, OR56A7P, SEC22B, PRSS51, TRGV1, PPP1R9B, GCSHP3, RPSAP41, FAM91A1, FAM91A3P, AC005822.1, RNASE3, CH17-385C13.2, AC144568.4,
UGT2B17, MYOT, OR2A4, RP11-27I1.4, NUTF2P3, CADM3, GPR146, TNNI3K, PARGP1, RP11-192I24.1, TAS2R12P, ZDHHC4P1, RP11-697N18.3, GJA9, TMED6, GLUD1P6, ACMSD, KIAA0040, RP11-474N8.9, RP11-360D2.1, OR2C3, TMED11P, AGAP10P, HOXA7, HMGB3P20
